# ZEB2 (zinc finger E-box binding homeobox 2)

Organism: Homo sapiens
Source: ChEA3, ReMap ChIP-seq library
Content: genes near the strongest ChIP-seq peaks of the factor, merged over experiments

Putative targets (1448):
LINC01011, NQO2, SERPINB6, NFE2, COPZ1, BHLHE40-AS1, BHLHE40, TRIB3, VAPA, SNHG32, RNU6-950P, SNORD48, HSPA1B, PARD6B, RNA5SP450, SNORD52, ZFP36, LINC01094, MIR4530, LINC01962, PLEKHG2, PIM1, TXNDC2, MIR5188, MIR3128,
RAB11FIP1, PRKAR2B, DBP, UBC, CMBL, CA11, ZMYND8, MIR223, LINC01816, HSPA1A, TNIK, HSPA1L, TRIM7, TNNI3, DNAAF3, MALAT1, STXBP5, STXBP5-AS1, RNU6-223P, DLGAP1-AS2, PCBP1-AS1, BBC3, RN7SL353P, IER3, GATA1,
RTN4, RPL18, GADD45A, SPHK2, RN7SL174P, TMEM273, IER3-AS1, RNU6-927P, HCG20, SYT5, FLOT1, RN7SL709P, HNRNPA1, DDIT4-AS1, XXYLT1-AS2, CBX5, LINC01556, TNNT1, DDIT4, RNU6-29P, RN7SL36P, HBS1L, ZKSCAN3, BAX, PLD1,
MIR3189, RNU6-194P, RNU6-560P, MIR3190, MED29, HEMGN, SACK1E, PAF1, ZSCAN31, H2BC13, H2AC13, DPM2, AFF1, TRIM41, MIR4638, LSM2, PIP5KL1, KISS1R, FTL, GDF15, RBCK1, TNFAIP3, ST6GAL1, ZEB2-AS1, TRMO,
DLGAP1-AS1, H3C10, MIR4736, MIR6124, ARID3A, MTPN, R3HDM4, LINC01977, RNU7-107P, SUPT4H1, LINC02038, LRRC25, HINT3, NRSN2-AS1, ZNF627, RAB8B, ELOF1, LINC00870, CPEB4, LUZP6, RN7SL471P, CBX4, LINC00885, SMCO1, MIR142,
CFLAR, MIR101-2, NRSN2, RN7SKP249, ZEB2, MAPK1, MIR6721, RNF168, MIR148B, H4C5, MRPL35, EGFL8, ESYT1, SIMALR, LITAF, ZC3H10, LENEP, H2AC14, H4C4, IMMT, TUBB, SLC6A6, RNA5SP449, KCNN4, PPT2-EGFL8,
H2BC14, PPT2, TSPOAP1, ANTXR2, H2AC7, H3C4, H2BC7, ARVCF, SPACA4, PRRT1, RPL41, DHDH, MBLAC1, TANGO2, HNRNPF, FLAD1, LAMTOR4, RN7SL200P, CCDC26, ZBTB7B, PTK2B, TAPBP, TRIM35, MDC1, TRIM27,
PTP4A2, SERPINE1, DYNC2I1, SHLD1, NAPSA, MIR4779, LINC01993, H4C2, RHOH, PIEZO1, RN7SL363P, HCG15, H2BC8, H2BC6, H2AC8, THUMPD3-AS1, H3C2, IL40, PCBP1, CLIC1, FUT1, HDAC6, FGF21, MSH5, MSH5-SAPCD1,
AGPAT1, CCDC9, LINC02543, ZNF184, IZUMO1, ZBTB22, RNF5, H2AC4, ABHD2, SETD5, RNU5B-3P, MIR3137, DENND4A, BTN3A2, VEGFA, MIR4258, RN7SL862P, HMGN4, SERTAD1, H4C8, STRN3, ABALON, MIR4658, H4C1, TNFSF14,
LTA, CKS1B, RIPOR3, RNF182, SHC1, TNF, CNN1, MIR6833, H3C1, VARS1, GLOD5, CAVIN2, SYNGAP1, RGL2, STAT5A, ZNF175, BTG2-DT, TSPOAP1-AS1, DDAH2, BTG2, CUTA, KIAA0513, DDR1, TRAPPC14, C1orf116,
ESYT2, SNORD96A, SACK1A, ZNF217, DDR1-DT, FURIN, ZP3, SNORD95, NEDD4L, CHD2, H1-1, RASIP1, ILRUN, AP4S1, LINC01023, YES1, FPR3, SP6, ABCA7, LUADT1, RNA5SP124, BCL2L1, PFKFB2, GASAL1, HPCAL1,
ST6GALNAC4, ITPR1, PTGIR, LTB, PPP1R15A, ITPR1-DT, RPS16, AFDN, BCR, MKRN1, AP1S1, SUPT5H, AFDN-DT, RNU6-348P, OR2V2, MYH9, PXN, MIR1207, SERTAD3, RNU6-930P, CHASERR, LINC01484, DAXX, MIR3175, SNORD3J,
SSBP2, TMC6, TAF6, NEU1, ZNF764, RNVU1-32, LINC02265, CDCP1, ID1, RNU4-25P, CNPY4, ELF2, H3C6, SCARB1, CXXC5-AS1, ST7, DCUN1D3, RREB1, ERI2, RNY4, PLEKHA4, ST7-OT4, RNU6-9, AGPAT3, ARL4A,
CNN2, ST7-AS1, RNU7-45P, FLOT2, AGER, LYRM1, LST1, CRKL, RN7SL744P, MED16, RNY3, PLEKHF2, SNORA73B, ZNF747, SIGLEC6, SDF2L1, CIRBP, MLLT11, KCNH2, CYSTM1, MIR4732, KLF9, PA2G4, MIR3193, MIR144,
LINC01623, RACK1, MIR6853, ADGRG3, TLN1, CREB3, MIR451A, ACP5, EPB41, MIR4653, TMC8, SNORA73A, SSBP4, LY6G6C, MIR6834, GNG8, HES1, CPED1, RNU1-109P, ST6GALNAC1, SCRN2, RN7SL684P, CCDC116, PIM2, CDHR2,
YDJC, ZNF688, RN7SL215P, H2BC3, HES7, MAN2A2, CXXC5, MUC4, WDR46, DHRS13, RNU6-522P, MIR4505, MYO1D, PFDN6, SPN, MIR6088, DEDD2, BLVRA, IER2, ZNF526, RNU6-850P, STX10, SCN9A, PHF1, MIR612,
HEXIM2, FLNC-AS1, MAP1LC3B2, ATP6V1F, CDT1, MIR4640, RNU6-645P, IL6, RN7SL311P, DRC7, H3C3, SNHG3, CHCT1, FER, MAN1A1, RCC1, C20orf203, ALOXE3, LYN, FLNC, MPIG6B, RNU6-1283P, STAT5B, LINC02255, FTH1,
HEXIM1, LINC00656, RDH13, IRF2BP1, H2BC5, ASH2L, NTN5, MIR6791, DCTN2, TBPL1, FOXO3, FAM174B, KLF6, MIR6855, GPR108, PRX, KRT19, ACTB, TRIP10, MAG, SECTM1, NUCB1-AS1, ABHD5, MIR3143, H4C11,
CLCN6, H2BC12, H2AC12, EPS8L1, H4C9, MIR6883, AURKB, BMP2K, MIR6873, RNU6-988P, PNP, ARL15, RNY1, SESN2, RN7SL284P, PRSS16, RNU6-2, SLC25A25-AS1, NOS3, KIF5A, SLC35A2, HCG14, LINC00324, WDR59, MIDN,
GHET1, ANO10, TMEM259, ARHGAP18, ATP6V1G2, LINC03040, LINC00880, ASIC4, MIAT, ZFYVE28, C3, TSLIG3C, MTHFR, SCYL1, CFAP99, FKBPL, ZNF768, MDC1-AS1, SAPCD1, VSIG4, TULP2, H1-3, LY6G6D, GBA2, RGP1,
CIRBP-AS1, CCDC57, LINC00243, FES, MICAL2, MARCHF6, LTBP4, CDKN1A, NUCB1, KLK1, H1-4, C19orf81, RICTOR, CD7, PANDAR, RNF157, CMIP, ZNRF1, STAR, KRT15, KSR1, CDK9, MIR3960, PYGO2, SUSD1,
NCR3, ZC3HAV1, NAIF1, SLC25A25, NFKBIL1, RNU6-227P, ZNF474, LY6G6E, RNF145, YWHAG, ECSIT, EZR, RNF44, CA12, SAPCD1-AS1, ATP6V1G2-DDX39B, GAL3ST4, AMN1, ADGRE5, VGF, NAA15, SPINT1-AS1, MIR301B, MAPKAPK3, SLC40A1,
SLC2A1-DT, CALU, UNC45A, SPINT1, RNU6-761P, MIR3188, H2AC11, SLC2A1, ID3, FPR1, C1orf56, SLC16A5, CISH, JUND, H2BC11, NDUFC1, ADGRF3, MIR130B, MAPRE3, MIR6132, EZR-AS1, LINC02568, PBX2, GARIN1B, ATF6B,
FAM222B, SMG9, FXYD4, YWHAZ, MIR1205, RN7SL685P, RNA5SP478, MIR23A, RNA5SP429, MIR27A, ERAL1, OR6S1, MBOAT1, MIR24-2, COQ8B, EDEM1, ARMC7, MYL6B, PHYHIP, SPRED3, QPRT, CDC42SE1, TLK1, PTPRH, ISOC1,
REXO1, ITPKC, RNA5SP216, LINC02525, GGN, MIR185, PER1, SH2D3C, DYRK1A, NANOS3, GABPB2, GMPR, FLNB, GUCA1B, ERI1, MIR145, RN7SKP186, SYNJ2, IRF2BP2, RNA5SP240, SNAI1, DOK1, KLHDC10, LINC01063, IL15RA,
GSK3A, DDA1, BEST1, LY6G6F, RNA5SP239, SYT3, BRIX1, MIR6835, HIBCH, PHF19, FPGS, ABHD8, PSMD8, IQCN, RNF217-AS1, VWA7, CCND3, SNAP29, RN7SL566P, CD22, VAMP8, GGCX, INPP1, PI4KA, LINC01298,
ELOVL6, CRYBA4, CDH1, SMIM29, RNF217, RAD1, TAF8, RN7SL126P, SSC4D, ACTR3C, MIR4633, MYL12B, LRRC61, ABHD11, KAT2B, MBD6, CERS4, LINC01841, COQ4, DDIT3, TUBA4A, TRUB2, ABHD16A, P4HA2, RBP5,
FKBP5, SNORA28, HOXB3, HOXB6, HMGA1, RCSD1, PDE6A, TLCD1, LINC01033, BORCS6, CLSTN3, BICDL3P, BYSL, PIP4P1, NEK8, GP6, TMEM277P, MED20, SPMIP3, ABCC5, MRPS10, LINC01485, SLC25A37, MIR616, MSMP,
DNAJB2, SIRT7, DNAJB1, MIR639, ADGRG1, RNU6-487P, MPDU1, MIR143, LINC02912, DLG5, DDX39B, PPP1R18, H4C6, TMEM212, DDX39B-AS1, MIR649, HDDC3, LINC01992, ZNF785, MAFG, RN7SL265P, MIR4646, MILIP, CREG1, HOXB5,
TBL1XR1, MAMSTR, AUP1, ZNF77, KBTBD2, NRM, RPL15, FOSB, MAP3K5, DLG5-AS1, SLC22A4, HTRA2, GALNT5, AQP9, HCG11, EIF5, PDIK1L, SLC7A4, SLC29A1, VAMP2, PEX12, TUBA4B, PRCC, HOXB8, MIR6881,
AP2B1, RALB, AGBL5, HSP90AB1, HDGF, ATP5F1D, MIR6510, RNU6-384P, LINC01353, NEAT1, NR1D2, RPS14, SYNGR2, MRFAP1L1, CTSL, POLD1, CSNK2B, ST3GAL2, DYNLT4, PPP2R2D, H1-2, ADGRB3, GUCA1A, BLOC1S4, SNORD4B,
SNORD84, GPANK1, MGAT1, LRRC46, BTBD19, KLC3, FAM174C, SNORD42A, BNIPL, CCDC71L, MRPL10, CRYBB1, C19orf48P, CD68, NKIRAS1, TMEM214, ATG9B, MIR4257, ZBED10P, SNORD7, RNU6-176P, ARHGAP45, ADAMTSL4, RNU6-195P, DQX1,
LINC02570, MIR126, NR2F6, QTMAN, ZDHHC7, LIN28B, PIK3CG, PCYT2, ACTR3, TMCC2, AGBL5-AS1, LY6G5B, PPP1R14C, TRDMT1, PPIL1, C6orf47, MACC1, RNU7-1, SNORD4A, HBG1, NRROS, MIR320A, HIVEP1, MYMX, DCTN6,
PIGX, POLR3D, C12orf57, RHOBTB3, DGCR8, CDC14A, CLN8, RNASE4, HOXB4, GMPPA, MIR5189, ANG, TECR, SNORA67, MIR10A, S100P, TIMM17B, GLI1, SNORD88C, LY6G5C, PLK3, RNA5SP493, SACK1F, VILL, USP3,
LINC00534, TMEM107, MYL6, PQBP1, RNU6-471P, RPL29, PLEKHF1, IRF1, KCNC3, RNU6-502P, NUP153, GMFG, PTPN6, SAMD4B, GPSM3, SNORD118, TRANK1, NTMT1, C6orf89, VCPIP1, TFRC, SGK3, C8orf44, UPK2, LRRC74B,
PAPPA-AS1, SP2, SNORD10, TENT5C, CKM, BCL9L, ZSCAN9, RN7SL392P, CBX8, C6orf47-AS1, ABT1, CFAP418-AS1, PCIF1, RAPGEF3, RPL27, KLF16, CALM2, SNHG30, MRPL24, ZC3HC1, LINC02481, LINC00886, MYC, RNF43, SOX15,
RNF187, TNS4, MINDY1, PRUNE1, PRDM1, ST6GALNAC6, CPEB1-AS1, SLC1A5, TGFB1I1, CA8, H4C12, NBAS, PPP5D1P, SNORD88A, LINC01585, HOXB1, SCAP, VIM, STRN4, CALM3, SNORD42B, SNORD88B, BGLT3, CTDSP1, RN7SL811P,
ARMC5, BRF2, UBR3, EEIG1, IGSF23, WASL, MIR4427, CPEB1, MYL12A, CEACAM16, MIR7975, CBARP, ABCB8, B3GALT4, WDR18, DIAPH1, SNORA48, MBNL1, HTR3D, ZNF311, SH2D6, TBL2, RALA, CAPG, ANXA4,
CD2AP, BMF, RN7SKP230, PPP1R26, CLDN9, ACTN4, TMEM100, MIR5684, MIR4802, SMAD3, TET3, TRMT11, ERCC1, VIM-AS1, MIR3618, SLC26A2, NOP10, NUTM1, RNU6ATAC4P, WDR81, RNU7-21P, MIR22, LINC01932, FKRP, RNU6-817P,
TCEA1, CRB3, RPL23A, ZMIZ1-AS1, SOS1, TXNIP, MIR22HG, RNU5E-6P, SERPINB1, MIR1306, SLC16A3, JUNB, ZNF414, RNU6-236P, PGPEP1, SLC45A4, ZMIZ1, NUMBL, JARID2-AS1, CASC11, LINC01348, GPR84, ZNF692, PTPN18, HOXB9,
SPACDR, ETS2, RMI2, RNU6-147P, DNAJC21, ACSL3, TRAK1, DGUOK-AS1, ATP1A1-AS1, MIR5093, ADGRA2, GAB2, RARRES2, MIR5004, C6orf132, GFY, EIF4A1, ERF, RNU7-85P, PTH2, SLC25A23, TNFRSF8, MIR6758, LINC00877, FOXA3,
RUNDC1, DOCK11, H4C7, PTGES3L-AARSD1, DRC9, TAGLN2, LMLN, CILP, PTGES3L, STX1A, LOXL3, OCEL1, MIR3688-1, BAG6, RETREG3, SLC12A6, RHOG, MIR1260B, MYO1F, RN7SL332P, PTPN7, PTTG1IP, RAB34, PTGES2, LBH,
APOM, ADIPOQ-AS1, RN7SL470P, VMP1, PTGES2-DT, MIR4647, AGBL5-IT1, PCMT1, ST8SIA6, LINC00173, SLC43A3, RN7SL473P, INHBE, GAPLINC, NUP43, PTRH2, TSC22D4, VCL, RBMX, RNU6-884P, MIR638, MBOAT4, APEX1, TK2, TPX2,
CKLF, CKLF-CMTM1, NAV2-AS3, VAMP5, ABHD14B, METTL5, ACY1, SYMPK, OSGEP, TLCD2, RNU6-485P, MIR4645, YPEL1, P2RX6, PPP1R14D, TNFRSF12A, SNHG20, SEC14L1, NFE4, HAMP, VMA22, TUBG1, PPP1R26-AS1, ELOVL5, RN7SL280P,
IMP4, RHOC, AGFG2, LINC00881, AGPAT2, DNM2, EPAS1, MIR21, ABCC5-AS1, LTBP3, PRKCB, SEMA6B, H2BC10, LINC01012, LINC02577, PLAUR, TTBK1, SLC11A1, RNU6-921P, RN7SL600P, GTF2H4, LINC01270, RNA5SP443, NBEAL2, GRB7,
VARS2, GRIN3B, RNA5SP236, MBOAT2, NT5DC4, RN7SL688P, CD52, SERTAD2, PBXIP1, SNORD12, NOCT, THRB, PLIN2, KIF13A, MAML2, HIPK4, LRFN1, SNORD12B, ID2-AS1, MAT2A, PPM1N, TUBB2A, KLK15, RNU6-859P, CYP11A1,
MIR4666A, IFI35, DUSP1, SCARNA16, RNU6-1138P, CCDC12, UBXN11, CLDN6, SNORD117, TYRO3, GTPBP2, MIR6516, POM121L2, MAD2L1BP, SNORD61, CXCL3, ID2, ZNF76, APRT, RNU6-23P, RNASE11, AHSG, SNORD12C, RNU7-18P, MIR425,
ARHGEF37, RCL1, MIR4420, UFSP1, NDUFAF3, USP6NL, ELP6, MARS1, H3C7, MIR191, PPP1R12C, RNA5SP120, RNU6-152P, RN7SL466P, LRRC2-AS1, ZNFX1, HOXB-AS4, CSNK1A1, RNU1-88P, RN7SL697P, THRB-AS1, JARID2, ZNF467, ZNF784, LEKR1,
ZFAS1, FARS2, MIR26B, CHPF2, ZNF580, LYRM4, MRPL34, ANXA1, B4GALT5, MRPL48, EEF1A1, CD164, LINC02252, SLC35B2, ZNF581, DDX39A, PRDX2, SLC5A2, NR1H2, C10orf95, C10orf95-AS1, ZSCAN12, SOCS1, H3C8, DUSP5,
LINC00501, LINC01754, FBXL18, SH3BGRL3, RNU6-497P, SNHG15, MIR6796, LINC01344, ISG20L2, NYAP1, RAB44, MIR4492, RNU6-1243P, CNST, TLE2, C19orf38, CTNND1, HDAC3, RELL2, UBAC1, RNU2-52P, TOP1, BNIP5, RN7SL391P, TNFRSF1A,
VASP, ATP5IF1, LINC01358, METTL25B, TFB2M, RTN2, ARL8A, TMED1, CNOT7, SLC35F6, CENPA, H2BC9, DALRD3, MARK3, NHSL3, CFLAR-AS1, EGFL7, VPS37A, ICAM1, BBS12, SLC20A1, HM13-AS1, HRC, LRRC3C, MYPOP,
PLCD3, SMCHD1, SLC25A45, TLX2, H2BC26, LINC01271, PRR36, FRMD8, MIR4518, SUSD3, RN7SL368P, MIR589, SNORA9, MIR661, MIR4444-1, STING1, EGLN3-AS1, MKLN1, GP1BB, SDC4, SOX12, CIC, CLDN3, TMBIM1, RNA5SP243,
FAM20B, H2AC25, LINC00847, BCYRN1, LINC-PINT, TRIB1, CLIP2, KCNK1, COMMD7, LINC00676, ACP4, THAP7, SEPTIN8, CMPK2, SLC2A12, MPZL1, FCER1G, HNRNPA3, HEIH, THAP7-AS1, TNXB, MIR4286, KDM6B, FHOD1, ITGB1-DT,
RSAD2, PCTP, MRPL4, GSKIP, RN7SL513P, MIR624, TBX1, MFSD6, KBTBD8, GPC2, EPCAM, SCG3, RN7SL346P, BLVRB, C9orf50, RNA5SP242, SIGLEC8, IGF2R, ATG2B, MIEN1, LATS1, PHF23, LINC02901, RNU7-186P, ADAMTS4,
STAG3, UBE2F, CASS4, RNU6-796P, LINC02212, GALNT12, TRAF4, CEACAM18, PPP1R15B, CLCN3, NEK1, RHOV, ZKSCAN4, TWF2, SEC22C, RNU6-1214P, KLHL6-AS1, TRIM52, C5AR2, MAP2K5, NKTR, ZNF385A, SERPINB9, UBE2F-SCLY, ACBD4,
LGI4, RNU6-339P, TRIM52-AS1, ZFP36L1, ADAMTSL4-AS1, GPR183, SPTBN4, PEAR1, ISYNA1, ASPRV1, HMBS, FXYD7, BTBD18, SPDEF, SNRPA, SOCS3, PRSS8, SLC3A2, GABARAP, EPHA2, SSPOP, RNU6-919P, BCL7B, NR6A1, HCG27,
SNHG1, CEP20, STARD9, THOC6, PPP3R1, PSMG4, FANCC, SP2-AS1, PNPO, LSM4, KDM7A-DT, CDH24, KDM7A, RAB14, SREBF1, PAN2, ATG5, ACHE, IL23A, HCFC1R1, ODAD1, SNORD25, IL1A, PPP2R5A, SENP7,
SLC10A3, ZNF672, C8orf74, SCAF4, XPO7, LYPD3, TUBB2B, HOXB-AS2, MIR181C, ATF2, DVL2, BTN1A1, TRPM4, ORMDL3, CITED4, CCDC106, EMP3, SNORD26, TMEM245, HOXB2, LMBR1, VPS52, STIM1
